Crohn Disease
Homo sapiens, DisGeNET, curated associations

UMLS: C0010346
Class: Disease or Syndrome

Associated genes (50):
- NOD2 (nucleotide binding oligomerization domain containing 2): score 1.00; CTD, GENOMICS_ENGLAND, UNIPROT; 14 papers
- HLA-DRB1 (major histocompatibility complex, class II, DR beta 1): score 0.70; CTD, GENOMICS_ENGLAND; 1 papers
- IL10 (interleukin 10): score 0.70; CTD, GENOMICS_ENGLAND; 1 papers
- ATG16L1 (autophagy related 16 like 1): score 0.70; CTD, GENOMICS_ENGLAND; 2 papers
- IL23R (interleukin 23 receptor): score 0.70; CTD, GENOMICS_ENGLAND; 2 papers
- IRGM (immunity related GTPase M): score 0.70; CTD, GENOMICS_ENGLAND; 4 papers
- TYK2 (tyrosine kinase 2): score 0.62; CTD, GENOMICS_ENGLAND; 1 papers
- IL12B (interleukin 12B): score 0.60; CTD, GENOMICS_ENGLAND; 1 papers
- FUT2 (fucosyltransferase 2 (H blood group)): score 0.50; CTD; 1 papers
- JAK2 (Janus kinase 2): score 0.50; GENOMICS_ENGLAND; 0 papers
- MST1 (macrophage stimulating 1): score 0.50; CTD; 1 papers
- PTPN2 (protein tyrosine phosphatase non-receptor type 2): score 0.50; CTD; 1 papers
- SLC22A4 (solute carrier family 22 member 4): score 0.50; GENOMICS_ENGLAND; 0 papers
- STAT3 (signal transducer and activator of transcription 3): score 0.50; GENOMICS_ENGLAND; 0 papers
- TLR4 (toll like receptor 4): score 0.50; CTD; 1 papers
- LRRK2 (leucine rich repeat kinase 2): score 0.50; GENOMICS_ENGLAND; 0 papers
- IL2RA (interleukin 2 receptor subunit alpha): score 0.46; CTD; 1 papers
- NCF4 (neutrophil cytosolic factor 4): score 0.45; CTD; 1 papers
- BACH2 (BACH transcriptional regulator 2): score 0.44; CTD; 1 papers
- SMAD3 (SMAD family member 3): score 0.43; CTD; 1 papers
- CCNY (cyclin Y): score 0.43; CTD; 1 papers
- ERAP2 (endoplasmic reticulum aminopeptidase 2): score 0.42; CTD; 1 papers
- CRP (C-reactive protein): score 0.40; CTD; 1 papers
- DNMT3A (DNA methyltransferase 3 alpha): score 0.40; CTD; 1 papers
- IFNG (interferon gamma): score 0.40; CTD; 1 papers
- IL6 (interleukin 6): score 0.40; CTD; 2 papers
- PPARG (peroxisome proliferator activated receptor gamma): score 0.40; CTD; 1 papers
- SLC11A1 (solute carrier family 11 member 1): score 0.40; CTD; 1 papers
- SLC22A5 (solute carrier family 22 member 5): score 0.40; GENOMICS_ENGLAND; 0 papers
- TNF (tumor necrosis factor): score 0.40; CTD; 2 papers
- NLRP3 (NLR family pyrin domain containing 3): score 0.40; CTD; 1 papers
- NKX2-3 (NK2 homeobox 3): score 0.40; CTD; 3 papers
- DENND1B (DENN domain containing 1B): score 0.40; CTD; 1 papers
- LEP (leptin): score 0.38; CTD; 1 papers
- IGF1 (insulin like growth factor 1): score 0.37; CTD; 1 papers
- TLR9 (toll like receptor 9): score 0.37; CTD; 2 papers
- CCL2 (C-C motif chemokine ligand 2): score 0.36; CTD; 1 papers
- MTHFR (methylenetetrahydrofolate reductase): score 0.34; CTD; 1 papers
- FN1 (fibronectin 1): score 0.33; CTD; 1 papers
- MUC2 (mucin 2, oligomeric mucus/gel-forming): score 0.33; GENOMICS_ENGLAND; 0 papers
- PHOX2B (paired like homeobox 2B): score 0.33; CTD; 1 papers
- ADIPOQ (adiponectin, C1Q and collagen domain containing): score 0.33; CTD; 1 papers
- CIBAR2 (CBY1 interacting BAR domain containing 2): score 0.33; CTD; 1 papers
- TAGAP (T cell activation RhoGTPase activating protein): score 0.32; CTD; 1 papers
- FPR2 (formyl peptide receptor 2): score 0.31; CTD; 1 papers
- TCF7 (transcription factor 7): score 0.31; CTD; 1 papers
- PPARA (peroxisome proliferator activated receptor alpha): score 0.30; CTD; 1 papers
- VTN (vitronectin): score 0.30; CTD; 1 papers
- NR1H4 (nuclear receptor subfamily 1 group H member 4): score 0.30; CTD; 1 papers
- GPBAR1 (G protein-coupled bile acid receptor 1): score 0.30; CTD; 1 papers
